Transcription factor: DNMT3B (DNA methyltransferase 3 beta)
Species: Homo sapiens
Database: TFLink, small-scale evidence

Targets (19):
- ACTB (actin beta): chromatin immunoprecipitation assay, inferred by curator [GTRD, IntAct_via_DoRothEA]; PMID 24234451, 27924024, 22094255
- EPDR1 (ependymin related 1): inferred by curator [IntAct_via_DoRothEA]; PMID 24234451, 22094255
- EPM2AIP1 (EPM2A interacting protein 1): inferred by curator [IntAct_via_DoRothEA]; PMID 24234451, 22094255
- ESR1 (estrogen receptor 1): inferred by curator [IntAct_via_DoRothEA]; PMID 22056872, 24234451
- GATA4 (GATA binding protein 4): inferred by curator [IntAct_via_DoRothEA]; PMID 24234451, 22094255
- GATA5 (GATA binding protein 5): chromatin immunoprecipitation assay, inferred by curator [IntAct_via_DoRothEA, ReMap]; PMID 24234451, 29126285, 22094255
- MLH1 (mutL homolog 1): chromatin immunoprecipitation assay, inferred by curator [IntAct_via_DoRothEA, ReMap]; PMID 24234451, 29126285, 22094255
- MYC (MYC proto-oncogene, bHLH transcription factor): chromatin immunoprecipitation assay, inferred by curator [GTRD, IntAct_via_DoRothEA]; PMID 24234451, 27924024, 22094255
- MYL6 (myosin light chain 6): chromatin immunoprecipitation assay, inferred by curator [GTRD, IntAct_via_DoRothEA, ReMap]; PMID 24234451, 29126285, 27924024, 22094255
- MYL6B (myosin light chain 6B): chromatin immunoprecipitation assay, inferred by curator [GTRD, IntAct_via_DoRothEA]; PMID 24234451, 27924024, 22094255
- PLEKHA6 (pleckstrin homology domain containing A6): inferred by curator [IntAct_via_DoRothEA]; PMID 24234451, 22094255
- PTN (pleiotrophin): inferred by curator [IntAct_via_DoRothEA]; PMID 24234451, 22094255
- RPL10A (ribosomal protein L10a): chromatin immunoprecipitation assay, inferred by curator [GTRD, IntAct_via_DoRothEA, ReMap]; PMID 24234451, 29126285, 27924024, 22094255
- RPL13 (ribosomal protein L13): chromatin immunoprecipitation assay, inferred by curator [GTRD, IntAct_via_DoRothEA, ReMap]; PMID 24234451, 29126285, 27924024, 22094255
- SFRP2 (secreted frizzled related protein 2): inferred by curator [IntAct_via_DoRothEA]; PMID 24234451, 22094255
- SFRP4 (secreted frizzled related protein 4): inferred by curator [IntAct_via_DoRothEA]; PMID 24234451, 22094255
- SFRP5 (secreted frizzled related protein 5): inferred by curator [IntAct_via_DoRothEA]; PMID 24234451, 22094255
- SLC7A11 (solute carrier family 7 member 11): chromatin immunoprecipitation assay, inferred by curator [GTRD, IntAct_via_DoRothEA, ReMap]; PMID 24234451, 29126285, 27924024, 22094255
- TIMP3 (TIMP metallopeptidase inhibitor 3): chromatin immunoprecipitation assay, inferred by curator [IntAct_via_DoRothEA, ReMap]; PMID 24234451, 29126285, 22094255
